Set: GOBP_AXO_DENDRITIC_TRANSPORT
Species: Homo sapiens
Database: MSigDB 2026.2.Hs, GO biological process
Description: axo-dendritic transport
Exact source: GO:0008088

Members (85):
ACTR10 AP3B1 AP3B2 AP3D1 AP3M1 AP3M2 AP3S1 AP3S2 APBA1 APP ARL8A ARL8B ARMC10 ARMCX1 ARMCX2 ARMCX3 ARMCX6 ATG16L1 ATG5 BLOC1S1 BLOC1S2 BLOC1S3 BLOC1S4 BLOC1S5 BLOC1S6
BORCS5 DLG2 DST DTNBP1 DYNC1H1 FEZ1 FLOT2 HAP1 HDAC6 HIF1A HNRNPU HSBP1 HSPB1 KIF17 KIF1A KIF1B KIF1C KIF21A KIF2A KIF3A KIF3B KIF4A KIF5A KIF5B KIF5C
KIFAP3 KIFC2 MAP1A MAP2 MAPK8IP3 MAPT MECP2 MGARP NEFH NEFL NETO1 OPA1 PAFAH1B1 PURA RAB17 RAB21 RAB27B RABGEF1 RUFY3 RUFY4 SFPQ SNAPIN SOD1 SPAST SPG11
STAU1 STAU2 SYBU TERF2 TMEM108 TMEM230 TRAK1 TRAK2 TRIM46 WASF1
